Compound: ENPIROLINE
Species: Homo sapiens
Database: Probes & Drugs

Targets (10):
- ATM (ATM serine/threonine kinase): biochemical pActivity 4.4
- FFP: biochemical pActivity 4.7
- GAA (alpha glucosidase): biochemical pActivity 5.85
- KMT2A (lysine methyltransferase 2A): biochemical pActivity 5.05
- MAPK1 (mitogen-activated protein kinase 1): biochemical pActivity 4.6
- MAPT (microtubule associated protein tau): biochemical pActivity 5.0
- MEN1 (menin 1): biochemical pActivity 5.05
- NPSR1 (neuropeptide S receptor 1): biochemical pActivity 5.0
- PAX8 (paired box 8): cellular pActivity 4.75
- RORC (RAR related orphan receptor C): biochemical pActivity 4.55
